Organism: Mus musculus
Source: TFLink, small-scale evidence

Targets (1):
- Foxc1 (forkhead box C1): inferred by curator [TRRUST]; PMID 19782461, 29087512

Transcription factor: Il10 (interleukin 10)
